Mus musculus castaneus: curated Gene Ontology annotations
Source: UniProt-GOA
Evidence codes: ISS sequence or structural similarity

cytoplasm (cellular component, GO:0005737)
- Ahr (Aryl hydrocarbon receptor): located in, ISS

nuclear aryl hydrocarbon receptor complex (cellular component, GO:0034753)
- Ahr: is active in, ISS

nucleus (cellular component, GO:0005634)
- Ahr: located in, ISS; is active in, ISS

plasma membrane (cellular component, GO:0005886)
- Xpr1 (Solute carrier family 53 member 1): located in, ISS

E-box binding (molecular function, GO:0070888)
- Ahr: enables, ISS

double-stranded RNA binding (molecular function, GO:0003725)
- Oas1b (2'-5'-oligoadenylate synthetase 1 domain-containing protein): enables, ISS

efflux transmembrane transporter activity (molecular function, GO:0015562)
- Xpr1: enables, ISS

inositol hexakisphosphate binding (molecular function, GO:0000822)
- Xpr1: enables, ISS

nuclear receptor activity (molecular function, GO:0004879)
- Ahr: contributes to, ISS; enables, ISS

phosphate transmembrane transporter activity (molecular function, GO:0005315)
- Xpr1: enables, ISS

protein heterodimerization activity (molecular function, GO:0046982)
- Ahr: enables, ISS

protein homodimerization activity (molecular function, GO:0042803)
- Ahr: enables, ISS

sequence-specific double-stranded DNA binding (molecular function, GO:1990837)
- Ahr: enables, ISS

tapasin binding (molecular function, GO:0046980)
- Tap2 (Antigen peptide transporter 2): enables, ISS

cellular response to 3-methylcholanthrene (biological process, GO:1904682)
- Ahr: involved in, ISS

circadian regulation of gene expression (biological process, GO:0032922)
- Ahr: involved in, ISS

intracellular phosphate ion homeostasis (biological process, GO:0030643)
- Xpr1: involved in, ISS

negative regulation of DNA-templated transcription (biological process, GO:0045892)
- Ahr: involved in, ISS

negative regulation of T cell mediated immune response to tumor cell (biological process, GO:0002841)
- Ahr: involved in, ISS

phosphate ion transmembrane transport (biological process, GO:0035435)
- Xpr1: involved in, ISS

positive regulation of transcription by RNA polymerase II (biological process, GO:0045944)
- Ahr: involved in, ISS

regulation of DNA-templated transcription (biological process, GO:0006355)
- Ahr: involved in, ISS

regulation of adaptive immune response (biological process, GO:0002819)
- Ahr: involved in, ISS

response to xenobiotic stimulus (biological process, GO:0009410)
- Ahr: involved in, ISS

transcription by RNA polymerase II (biological process, GO:0006366)
- Ahr: involved in, ISS
